# HSPA4

Organism: Homo sapiens
Source: miEAA, NPInter mature

microRNAs (35):
hsa-miR-4307 hsa-miR-188-3p hsa-miR-633 hsa-miR-1287-5p hsa-miR-320b hsa-miR-2054 hsa-miR-374a-3p hsa-miR-3137 hsa-miR-199b-3p hsa-miR-494-3p hsa-miR-942-5p hsa-miR-4261 hsa-miR-93-3p hsa-miR-615-3p hsa-miR-127-3p hsa-miR-100-3p hsa-miR-561-3p hsa-miR-595 hsa-miR-452-3p hsa-miR-330-3p hsa-miR-374b-3p hsa-miR-5688 hsa-miR-369-3p hsa-miR-9-3p hsa-miR-151a-3p
hsa-miR-199a-3p hsa-miR-548d-3p hsa-miR-495-3p hsa-miR-548c-3p hsa-miR-622 hsa-miR-1976 hsa-miR-3121-3p hsa-miR-224-3p hsa-miR-320a-3p hsa-miR-27b-3p
